Organism: Homo sapiens
Source: Harmonizome dataset CCLE Cell Line Gene Expression Profiles
Set type: cell line
Association: gene-cell line associations by differential expression of gene across cell lines
Measurement: gene expression by microarray

High expression (242):
TAFA2, LOC100130938, NEMP2, TMPRSS15, CDK17, AOX1, SPATA31G1, NAGS, KRT34, LINC00290, SDCCAG8, DLC1, CFAP251, COL27A1, LINC00317, AJAP1, ADAMTS6, IGF2BP2, NETO1, KISS1, HMGA1, ELK3, STPG3, LOC152225, PRKCE,
MPP4, BTF3P11, LINC00308, SLC6A15, DNAH11, ITPRIP, MAPKAP1, KRTAP4-8, FOXD1, DDX43, CLIC1, NRP2, VSTM1, KIAA1549L, FKSG29, RBMS1, MTHFD2L, DAXX, PCDHB6, ORAI1, ARF3, FBXL21P, HGS, CLDN14, GABRA1,
ESM1, DRP2, SPHK1, BEND2, NRIP3, LIMS1, LOC100505592, ROBO4, SEPTIN10, MARCHF4, VARS1, QTGAL, NEDD4L, ACOX3, HTR4, KCNG1, ARC, PAX3, MMADHC, TNIP3, KIF18A, KRT33B, SIGIRR, TMEM204, MOK,
MME, NTM, TRPV3, EPB41L2, POLM, ZHX3, AK5, MYO7B, WDR87, RTTN, GPAM, CRIPT, BACH1, SMYD5, TGFBR2, CACNA2D4, HS3ST3A1, CSF3, SHKBP1, METTL21C, LOC100506731, SYT9, LRRC7, BDNF, CCDC61,
IL1B, SPRED2, FERMT3, LINC00460, GART, NOSIP, ABL1, MGC12916, POU4F2, KRTAP4-9, MED24, NCOR2, SERPINB7, MRPS5, CD93, SOCS3, FGF2, RAC3, IL1A, COLEC10, ADTRP, HIC1, PLIN3, KCNJ5-AS1, CRYGB,
CD163L1, PBX2, RGS10, PCLO, MSANTD3, RNF26, IL13RA2, METTL15, OR6B1, LOC100505609, NPC1, AAA1, PXN, DUSP3, KDSR, EPG5, PSME3, PGS1, IL31RA, WHRN, LOC400654, TNFAIP1, CTDSP2, CCT8L2, PKD1L1-AS1,
PPP1R18, LOC100505797, CCT4, FMNL3, RELA, MAGEB2, ZC3H15, IPO7, BDNF-AS, RAPSN, SPATA22, DBN1, HSPA12B, BAX, CTSB, TAAR3P, BMP10, FOSL1, NEIL2, MAPK11, KRT82, PURA, CCDC85B, SCN8A, BMAL2,
ESD, MC1R, ATXN2, CPA1, SMG6, DPPA5, MSR1, PAPPA2, FGF5, FGF22, LOC100507461, VAC14, ADAM19, CTR9, LOC100505835, LINC00550, YBX3, NCKAP1, MAML2, ODAD2, OR51B5, GLI4, HSF1, LOC145694, TRMT2B,
UGCG, CST8, USP25, NLRP3, SAGE1, LOC100130700, CRX, CACNG8, SLC20A1, MYG1, KLHL9, GPR176, LYZL6, FZD8, EHBP1L1, PTCHD4, SHANK1, RPL22L1, FJX1, C6orf58, MTHFD1L, TEAD4, ROBO3, CHRNA9, HAS2,
TNFRSF10B, CKAP2L, PTPRN2, SUGCT, ADAMTS18, GJC1, PFDN5, ARHGAP18, RIC8A, PLEKHA5, NME7, GPR65, CLCA3P, LOC100652911, RTN4, ACTR2, HMGB4

Low expression (139):
C1GALT1C1 MCTS1 PPP6R2 STAG2 USP9X SFXN1 CREG1 DHCR7 AIFM2 TRAV12-1 ZNF414 ZNF138 ZNF823 OLFM3 ZSCAN25 PIK3C2B ATG4B TXNDC16 PDXDC1 RSL1D1 ZNF765 RNASET2 ZNF567 NDUFC2 FBXO25
XPNPEP3 HSD17B10 ZNF425 ZNF253 FUCA1 ITIH3 KLHL26 PRR14L CPT2 APOBEC3F CMTM7 TUFT1 FBXW4P1 OLFML2A FAM117A ZNF35 TMEM192 ZNF136 DYNC2I1 PAGE5 NSUN5 ZNF490 MANBA ZNF14 DOCK8-AS1
BCDIN3D PCYOX1L MRS2 WWTR1-AS1 LOC100505932 POM121L9P ASAH1 DIP2C-AS1 PHAF1 DNAL4 OLFM4 DHRS12 ATP6V1E1 ATXN10 ALDH5A1 CYLC2 DUSP28 TNPO2 PF4V1 ZNF468 NRXN3 HOOK2 LIMK2 TTC13 TESMIN
ATP11A GGA1 CLIC2 CLUHP3 IL13RA1 DYNLT2B TBX21 CYB5D2 POU2F3 ZNF440 LRP5 MGC15885 KLHDC8A C1QTNF4 LGALSL SLC32A1 CASTOR3P PI4KA ACSL1 L3MBTL2 SLC25A17 UNC13B TRAPPC2 STMP1 TMEM116
KRCC1 FARP2 TCEAL7 POLR2B ZNF44 ZNF350 MAGEA8 LITAF SEL1L3 SH3GL3 IMPDH1 ZNF304 HHIP HCCS RADIL ABHD5 OPRK1 ROR2 SIDT1 URGCP SORT1 LOC100507564 SWSAP1 CNFN CLTC
PHGDH HPSE2 KRTAP4-7 IFT122 ZNF273 LOC145837 TSPYL2 SPSB4 SLC22A5 GTPBP6 GEMIN8 IFT52 C1orf74 PDLIM1

Set: LOXIMVI
Human melanoma cell line. (BRENDA Tissue and Enzyme Source Ontology, BTO_0004151)
